GO term: negative regulation of protein localization to chromosome, telomeric region
Species: Rattus norvegicus
Database: Gene Ontology annotations
Description: Any process that stops, prevents or reduces the frequency, rate or extent of protein localization to chromosome, telomeric region.
Identifier: GO:1904815
Synonyms: down regulation of protein localisation to chromosome, telomeric region; down regulation of protein localization to chromosome, telomeric region; down regulation of protein localization to telomere; down-regulation of protein localisation to chromosome, telomeric region; down-regulation of protein localization to chromosome, telomeric region; down-regulation of protein localization to telomere
Parent terms: is a negative regulation of protein localization; is a regulation of protein localization to chromosome, telomeric region
Regulates: negatively regulates protein localization to chromosome, telomeric region
Aspect: biological process
Evidence codes: IEA electronic annotation; ISO sequence orthology

Genes annotated directly (1):
- Macroh2a1 (macroH2A.1 histone): involved in, IEA; ISO
